Relations of Homo sapiens APOBR in MSigDB transcription factor motif sets, through Pathway Commons

APOBR has its expression controlled by ELF1; ETS2; GABPA; GABPB2; JUN; PAX2; PAX4; RUNX1; RUNX2; SPI1; TCF3.